Curated Gene Ontology annotations of one organism
Evidence codes: ISS sequence or structural similarity

cell outer membrane (cellular component, GO:0009279)
- pagP (Lipid A acyltransferase PagP): located in, ISS

plasma membrane (cellular component, GO:0005886)
- lsrA (Autoinducer 2 import ATP-binding protein LsrA): located in, ISS

lipid A biosynthetic process (biological process, GO:0009245)
- pagP: involved in, ISS

O-palmitoyltransferase activity (molecular function, GO:0016416)
- pagP: enables, ISS

magnesium ion binding (molecular function, GO:0000287)
- cof (HMP-PP phosphatase): enables, ISS

phosphatase activity (molecular function, GO:0016791)
- cof: enables, ISS

protein homodimerization activity (molecular function, GO:0042803)
- hemF (Oxygen-dependent coproporphyrinogen-III oxidase): enables, ISS

ribonucleoside triphosphate phosphatase activity (molecular function, GO:0017111)
- YPTS_0619 (Inosine/xanthosine triphosphatase): enables, ISS

transaldolase activity (molecular function, GO:0004801)
- tal (Transaldolase): enables, ISS

Organism: Yersinia pseudotuberculosis PB1/+
